Organism: Mus musculus
Source: Enrichr library MGI Mammalian Phenotype Level 4 2024
Set type: genes associated with a phenotype
Resource: http://www.informatics.jax.org/

Genes (27):
Aqp3, Ascl1, Atf5, B3gnt2, Bbs2, Casp9, Chd7, Dlx5, E2f4, Ebf2, Foxg1, Fst, Gdf11, Gfy, Gli3, Hesx1, Insm1, Itgb4, Marveld2, Mkks, Npc1, Otx2, Pax6, Six1, TP63,
Zeb1, Zfp423

Gene set: Abnormal Olfactory Epithelium Morphology MP:0008789
